GO term: sphingoid biosynthetic process
Species: Arabidopsis thaliana
Database: Gene Ontology annotations
Description: The chemical reactions and pathways resulting in the formation of sphingoids, any of a class of compounds comprising sphinganine and its homologues and stereoisomers, and derivatives of these compounds.
Identifier: GO:0046520
Synonyms: sphingoid anabolism; sphingoid biosynthesis; sphingoid formation; sphingoid synthesis
Parent terms: is a sphingolipid biosynthetic process; is a sphingoid metabolic process
Child terms with annotated genes: sphingosine biosynthetic process (9)
Aspect: biological process
Evidence codes: IBA biological aspect of ancestor; IMP mutant phenotype

Genes annotated directly (2):
- SBH1 (sphingoid base hydroxylase 1): acts upstream of or within, IMP PMID:18612100 | involved in, IBA
- SBH2 (sphingoid base hydroxylase 2): acts upstream of or within, IMP PMID:18612100 | involved in, IBA

Further genes annotated to more specific terms (9):
AT3G48790, AT1G07380, SPHK1, SPHK2, LCB2, LCB1, AT5G58980, AT2G38010, SPT1
